Organism: Homo sapiens
Source: Harmonizome dataset CCLE Cell Line Gene CNV Profiles
Set type: cell line
Association: gene-cell line associations by copy number variation of gene across cell lines
Measurement: copy number variation by microarray

High copy number (464):
RPRM NR4A2 GPD2 ERMN LOC100144595 CYTIP ACVR1 ACVR1C GALNT5 FGF1 NDFIP1 SPRY4 GNPDA1 RNF14 TAF7 SLC25A2 PCDHGB8P DELE1 LOC729080 PCDH12 PCDHGC4 PCDHGC5 PCDHGC3 PCDHGB4 PCDHGB5
PCDHGB6 PCDHGB7 PCDHGA11 PCDHGB2 PCDHGA10 PCDHGA7 PCDHGB3 PCDHGA9 PCDHGB1 PCDHGA6 PCDHGA1 PCDHGA4 PCDHGA3 PCDHGA5 PCDHGA2 PCDHGA12 PCDHGA8 CDX1 SLC6A7 ARSI CAMK2A IL17B PDGFRB CSF1R MIR5197
ARHGAP26-AS1 NR3C1 ARHGAP26 PPARGC1B HMGXB3 SLC26A2 TIGD6 ACTBL2 GPBP1 ESM1 FAM114A2 MFAP3 NMUR2 ATOX1 G3BP1 GLRA1 PCYOX1L GRPEL2 KCTD16 KCNJ3 ARHGEF37 FCHSD1 LOC100505658 ARAP3 RELL2
HDAC3 DIAPH1 PCDH1 CARMN MIR145 MIR143 CSNK1A1 GZMA MIR597 MIR124-1 MIR124-1HG AFAP1L1 TNKS PDE6A MIR4660 PPP1R3B ERI1 GRIA1 GZMK GPX8 DEFB134 NEIL2 MIR598 SLC35G5 C8orf74
MIR1322 DEFB135 PRSS55 CTSB MTMR9 DEFB136 RP1L1 PINX1 GATA4 BLK FDFT1 GALNT13 SOX7 CLDN23 MFHAS1 PRAG1 GALNT10 GRXCR2 PRELID2 PLAC8L1 SH3RF2 LARS1 DHX29 CDC20B MIR449A
MCIDAS MIR449B CCNO MIR449C TDH LINC00208 FAM167A-AS1 FAM167A RWDD2A PGM3 ME1 DOP1A MSRA FAM86B2 LRRCC1 LOC340357 MPP4 MIR3926-2 MIR3926-1 LONRF1 NKAIN3 GINM1 DLC1 RND3 ARL5A
LOC729732 MTREX MIR5687 RNF138P1 PLPP1 MIER3 SETD9 GRB14 PLK2 GIMAP2 CACNB4 STAM2 FAM86B1 SNORA70F RIF1 TNFAIP6 MIR4773-2 MIR4773-1 RBM43 NMI NEB KCNH7 PRPF40A MAP3K1 FAM90A2P
ARL6IP6 NXPH2 SPOPL YY1P2 TFG ADGRG7 FMNL2 HNMT LOC392196 ZNF705D LYPD1 CCDC74A LINC03124 CDRT15P3 ZRANB3 SESTD1 RAB3GAP1 MAP3K19 RAB6D LINC01120 COBLL1 LOC100507600 MCM6 LCT DARS1
CXCR4 USP17L7 USP17L2 FAM66D ACMSD CCNT2-AS1 CCNT2 PLEKHB2 FAM168B ARHGEF4 GPR148 AMER3 UBXN4 MIR128-1 CSRNP3 CATSPERT LOC100506990 DPP4 GCG LOC100133267 DEFB130A GCA FAP IFIH1 ECRG4
UXS1 ERCC3 PROC CYP27C1 MIR4783 MAP3K2 IWS1 HS6ST1 MARCHF7 CD302 LOC440910 POTEE NUTM2A-AS1 TRMT9B ACOXL WDSUB1 LOC401010 GYPC UGGT1 BCL2L11 LIMS2 MYO7B GPR17 SFT2D3 RGPD3
ST6GAL2 MIR3679 NCK2 CYP4F30P SOWAHC LOC285000 ZC3H8 ZC3H6 RGPD8 FBLN7 MERTK TMEM87B ANAPC1 POU3F3 DPP10-AS1 SEPTIN10 POLR2D SAP130 AMMECR1L WDR33 SULT1C3 MIR4784 LOC150776 SCN2A PLGLA
BAZ2B TSLIG2 LIMS1 MRPS9 SLC5A7 FLJ42351 SLC20A1 CHCHD5 TTL POLR1B TANC1 TMEM163 IL1B IL1A IL36B IL36A IL38 IL36RN IL37 IL36G SULT1C2 SULT1C4 SULT1C5P DDX18 PANTR1
LOC100499194 CCDC138 RANBP2 EDAR LINC01114 LINC01102 LOC100287010 GPR45 TGFBRAP1 CKAP2L INSIG2 FAM138B DEFB109A SPAG11A CCDC148-AS1 CCDC93 LINC01191 FHL2 R3HDM1 PGAP1 SH3RF3-AS1 FAM90A10 MIR4265 FAM90A7 DAPL1
CCDC148 LOC157273 MIR4267 SH3RF3 C2orf66 CCDC150 LOC100130452 MIR4266 GCC2 UPP2 MIR4782 ACTR3 SLC35F5 FOXD4L1 STK17B PKP4 CHST10 NMS TFCP2L1 GTF3C3 PDCL3 MARCO C2orf76 C1QL2 DBI
WASH2P DDX11L2 TMEM185B EPB41L5 LINC01101 INHBB RALB MZT2A EN1 GCNT1 RPL31 STEAP3 RABL2A DNAH7 RAB6C RAB6C-AS1 LOC389033 LONRF2 MECOM CNOT11 SNORD89 RNF149 MIR5696 RNU4ATAC CLASP1
LOC283922 TMEM37 SCTR DEFB4B ANKAR PSD4 SLC39A10 CREG2 RFX8 STAT1 HECW2 OSGEPL1 MED15P9 CCDC74B ASNSD1 ORMDL1 SLC40A1 GLI2 SMPD4 PMS1 MZT2B TUBA3E PTPN4 IL1R1 ZNG1B
NABP1 ANKRD44 MALL NPHP1 CFAP221 TMEM177 NIFK-AS1 TSN NIFK USP17L3 PAX8-AS1 NEMP2 STAT4 IL1RN TBC1D8 FAR2P2 GLS LRP1B LOC100507334 MTLN TMEM182 SLC67A2 PCGEM1 CAVIN2 MFSD6
CWC22 NPAS2 INPP1 MYO1B VMA22 IMP4 WDR75 IL36R PTPN18 IL1R2 MIR4437 NCKAP5 SLC9A2 MAP4K4 IL18RAP IL33R MIR4772 SLC9A4 PAX8 NAB1 MIR1258 TMEFF2 MSTN NEUROD1 ITGA4
COL3A1 MIR3606 MIR1245A MIR1245B TUBA3D NUP35 DUSP19 IL18R1 PPP1R1C TXNDC9 HIBCH USP17L8 ITPRID2 DIRC1

Low copy number (334):
HTR5A, MAP4K2, SF1, PYGM, KLHL1, LINC00443, XRCC6P5, RUFY2, UNC13C, KCNK10, ARL13A, STK11, ABL1, DENND1A, EDARADD, PIP5K1B, XIRP2, DOCK10, CDKAL1, TMEM72-AS1, NDFIP2-AS1, RBM26, RBM26-AS1, POU4F1, MYCBP2-AS1,
NDFIP2, USP22, GRID2, MIR3665, KNSTRN, IVD, LINC00331, OBI1, ACOD1, FBXL3, BTF3P11, SPRY2, RIMS1, CLN5, BNC2, SLAIN1, KCTD12, LMO7DN, UCHL3, LINC00446, DIS3, BORA, COMMD6, SCEL, MZT1,
PIBF1, KLF5, LINC00347, LINC00381, CTAGE11P, USH2A, MYCBP2, KAAG1, MRS2, ALDH5A1, NRSN1, HDGFL1, ABT1, ZNF322, LINC00348, ZSCAN31, TOB2P1, ZSCAN9, ZSCAN26, NKAPL, ZKSCAN4, ATXN8OS, ZSCAN23, ZSCAN12, GPX5,
SCAND3, ZKSCAN3, LINC00333, TBC1D4, ACOT13, TDP2, C6orf62, H3C8, H2BC10, H4C7, H4C6, H3C7, H2BC9, H2AC2P, H2AC4, OR2B2, H2AC17, H3C12, H2BC17, OR2B6, SLC17A4, SLC17A1, ZNF165, ZSCAN12P1, HCG11,
HMGN4, LOC285819, BTN1A1, BTN2A2, BTN3A2, ZNF184, ZNF204P, ZNF391, BTN2A3P, BTN3A3, H2AC11, H2AC12, H4C9, H2BC11, MIR3143, H2BC12, PRSS16, POM121L2, VN1R10P, LOC100270746, ZSCAN16, ZKSCAN8, PGBD1, GPX6, PSD3,
ERVFRD-1, SMIM13, RANBP9, NOL7, LOC100130357, SIRT5, TBC1D7, RNF182, NHLRC1, TPMT, DACH1, GMNN, KIAA0319, H3C2, FGF14, SLC17A2, H4C2, TRIM38, H4C1, H1-1, H3C1, SLC17A3, RIPOR2, H2AC15, H4C12,
H2BC15, H4C8, H4C11, H2BC14, H2BC13, H2AC13, LOC100131289, H2AC14, H3C10, H1-2, H1-5, H2AC16, H4C13, H3C11, H2AC1, H2BC1, CMAHP, SCGN, BTN3A1, EDNRB, RBM24, ABCC6, ELOVL2, TMEM14B, MAK,
TMEM170B, CD83, MCUR1, NBAT1, PRL, KDM1B, KIF13A, DEK, SOX4, FAM8A1, NUP153, H1-3, HFE, H4C3, H1-6, MRPS23, TMEM14C, GFOD1, DPH3P1, TCFL5, COL9A3, SCARNA27, EEF1E1, EEF1E1-BLOC1S5, BLOC1S5,
PIP5K1P1, ID4, MIR4639, MYLIP, PCDH9-AS3, H3C6, NRN1, EDN1, HULC, SLC35B3, TFAP2A-AS1, TFAP2A, MIR5689, LINC00518, PAK1IP1, GID8, SLC17A9, RNF144B, TXNDC5, CD24, GPLD1, GMPR, H2BC4, H2AC6, H2AC8,
H2BC8, LINC00240, SNRNP48, FAM217A, FAM50B, BMP6, LSAMP, SSR1, MIR3691, PPP1R3G, RIOK1, RREB1, CAGE1, DIDO1, GCM2, MIR548A1, ALK, MYO3B, PCDH9-AS2, H2BC6, H4C4, H4C5, H2AC7, H2BC7, H3C4,
BTN2A1, LMO7, LINC00550, ECI2, PRP4K, DSP, RPP40, ADTRP, CAP2, HIVEP1, DTNBP1, LY86, H1-4, TEX56P, CDYL, H3C3, H2BC3, H2BC5, LOC100506207, C6orf52, SYCP2L, SLC25A21, VWA3B, CNGA3, TENM2,
IRAK1BP1, ELOVL2-AS1, SGCZ, FAM95A, GCNT2, PHIP, NEDD9, ACTR1B, UNC50, COA5, ZAP70, MGAT4A, ANKRD20A8P, LY86-AS1, LYRM4, TEKT4, LOC442028, MAL, MIR3152, RRAGA, C2orf92, F13A1, E2F3, KCNIP3, PROM2,
RPS6, SCARNA8, PLIN2, PHACTR1, TMEM131, GPC6, MBOAT1, RUNX1T1, ZNF2, ZNF514, MRPS5, CRACDL, TRIM43B, CLDN14, INPP4A, TUSC7, TRIM43, FAHD2A, HAUS6, TMEM127, STARD7, STARD7-AS1, SNRNP200, CIAO1, ITPRIPL1,
ASTL, DUSP2, GPAT2, ADRA2B, FAHD2CP, ENTREP2, DENND4C, ARID5A, NEURL3

Gene list: NCIH2023
disease: adenocarcinoma; non-small cell lung cancer (lung primary) (Cell Line Ontology, CLO_0008039)
